Organism: Mus musculus
Source: miRecords validated targets

Validated targets (6):
- p21: PMID 21285944
- Sp1 (trans-acting transcription factor 1): PMID 21216258
- Stat3 (signal transducer and activator of transcription 3): PMID 19073166
- Sirt1 (sirtuin 1): PMID 21216258
- Vegfa (vascular endothelial growth factor A): PMID 20501654
- Tgfbr2 (transforming growth factor, beta receptor II): PMID 21285944

microRNA: mmu-miR-93
